Organism: Homo sapiens
Source: MSigDB 2026.2.Hs, GO biological process

Members (588):
ACTL6B, SMARCC2, DNA2, APC, H4C9, IHO1, H3C6, TEX11, CHAMP1, MOS, TERF2IP, LTO1, NUP98, RFC1, NUP133, PPP2R1A, CHMP7, MEIOB, CENPA, ESCO1, CEP97, NAF1, KIF4B, MEIOC, KIF14,
DSP, VPS4A, XRCC6, ARHGEF10, TENT4B, RAD50, LIG4, SHLD1, NDC80, MIS18A, TRIP13, TOP1MT, BECN1, VPS4B, MAD1L1, NUP160, RNF212, DYNLRB2, MZT1, NPR2, KIFC1, CDC6, TUBG2, ATM, BOD1,
ABRAXAS2, H1-4, H4C14, PBRM1, MSH5, NUP107, XRCC3, BCCIP, YY1, H4C15, KMT5A, CENPV, RRS1, SMG1, MAPK1, RNF4, RPA2, TEX12, ERCC1, DPF3, RUVBL1, SKA3, STAG2, ITGB3BP, CHMP4A,
SMARCAL1, H3C11, SMARCE1, HSPA1B, CDK1, LSM14A, UCHL5, DYNLL1, CHMP2B, GNL3, CTNNB1, IK, CTCF, H4C12, SMG5, ANAPC15, DYNC1I1, NUP62, LCMT1, FBXW7, PRP4K, CDC27, KNTC1, CDC20, NUSAP1,
TUBG1, DHX36, PLK1, MTERF1, PPP1R10, H1-9P, TENT4A, CENPI, CDCA5, MAD2L2, EID3, RMI2, PINX1, CENPT, NSMCE2, ANAPC7, H3C1, DCP2, LIG1, PPP2R5D, AURKB, PTTG2, WRAP53, SPIDR, STN1,
EHMT2, ANAPC1, NCAPG, SMC3, KIF22, DOT1L, PPP2R1B, CHTF8, PARP3, KIF11, TOP2A, SMARCA2, CHMP4BP1, ATR, RAD21L1, CENPO, CDK5RAP2, TEX15, SMC6, NSMCE3, DYNLL2, MAD2L1, MAPRE1, LRRC34, FANCD2,
SYCE3, PHF10, CDC16, PIBF1, H1-7, HNRNPU, NIPBL, NASP, NAA10, ERCC3, GAR1, KNL1, HMBOX1, KLF4, RTEL1, HORMAD2, SMARCA5, RAB11A, NCAPG2, SMARCD2, H3-3A, MND1, BUB1, TRAPPC12, ACD,
XRCC1, FBXO5, NBN, SPC24, NUDC, SKA2, ACTR8, PKIB, HSP90AB3P, HNRNPC, PRM1, PCNA, TERF1, PRAP1, MAP9, ANAPC11, OIP5, RIPOR2, PRDM9, ACTB, SIRT1, TDRD3, PRC1, RMDN1, CHMP2A,
ACIN1, CHEK2, RAD51D, TCP1, BIRC5, RCC1, TOP3B, UPF1, RPA3, KATNB1, PCID2, MYC, HNRNPD, MIS18BP1, SYCP1, NCAPH, PTTG1, POGZ, ATRX, PDS5B, CCT4, MAP10, SYCE1, SRC, MAP3K4,
DDX12P, YLPM1, KAT5, DYNLRB1, RB1, XRN1, RPA1, H1-6, NEK7, HAT1, CENPN, DKC1, INO80, H3C3, HMGB2, HNRNPA1, CUL3, SMARCA4, RANGRF, H4C4, FLNA, BRD7, NSL1, BCL7A, H3-3B,
SYCP3, NEK6, AXIN2, SPATA22, CTPS1, DCTN2, M1AP, AAAS, SMARCD3, PTTG3P, RAE1, DYNC1H1, MSH3, ANAPC4, SHOC1, PPP1CC, NEK2, ZNF207, DYNLT3, DYNLT1, HMGB1, TP53, BCL7B, CCDC66, TCF7L2,
SUN1, MAP2K7, RIOK2, POT1, H4C2, CDCA8, RAD51C, XRCC5, NSMCE1, DYNC1I2, HJURP, GOLGA2, SETMAR, MCMBP, BRCA2, HORMAD1, SKP1, CTC1, ERN2, H3-7, PPP2R5C, CCT6A, H4C6, CCT5, KIF2C,
TEN1, RIF1, KIF25, AKAP8, TOP2B, SHLD3, DCLRE1C, NFRKB, KIF4A, NUF2, H4C5, ZNF827, CLASP1, PPP1CA, SLF2, ARID2, TRIR, ABL1, TFPT, WRAP73, MISP, PARN, PRICKLE1, H4C13, SPAG5,
INO80D, KIF23, PRM2, TFIP11, REDIC1, MAPK3, CNOT12, MAP3K20, RNF212B, REC8, TPR, GEN1, KIF3B, MAU2, H3C4, SPC25, CCT3, TINF2, H1-3, MIS12, DMC1, GPER1, MEIKIN, SMC1A, EME2,
DDX11, PSRC1, SGO2, TNKS2, NHP2, TERT, ANKRD53, TOP3A, KLHL22, HHEX, H4C8, KIF18A, SMARCB1, PML, FBXO47, HDAC8, SKA1, STAG1, SHCBP1L, BAZ1B, MRE11, CHMP1B, MAJIN, MCRS1, TNKS,
BANF1, SLX1B, INCENP, ZW10, SYCE2, RACGAP1, H3C10, KPNB1, MEI4, CHMP4B, SIRT7, PARP1, H1-1, NCAPH2, CDK2, DUSP1, DSCC1, EP300, TTN, H1-5, KIF18B, BUB3, WAPL, ZSCAN4, H1-2,
NAA50, MSH2, CCT7, H3C7, CENPE, TEX14, EXOSC10, SEH1L, SMC5, ANAPC5, HUS1, DRG1, H4C11, AURKC, SMC4, CENPC, DPF1, RAN, CCT8, H3C8, RAD21, FEN1, SUGT1, NOP10, CHMP4C,
CENPH, MAPK15, NAT10, CDT1, SLX1A, TACC3, CDC23, PDS5A, ERCC4, H4C1, DLGAP5, SGO1, MAPT, GNL3L, CHMP3, NUMA1, ZNF524, BUB1B, HECW2, MAPKAPK5, TERB2, TEP1, CENPW, APEX1, NCAPD2,
LATS1, CCDC61, STAG3, NUP155, HASPIN, KASH5, ACTL6A, DFFB, HNRNPA2B1, LDB1, DCLRE1B, SP100, ESPL1, SMG6, ARID1B, CENPF, USP7, SPDL1, P3H4, ZWINT, HMGB3, CCSAP, RAD51, KIF2A, H3Y1,
SYCP2, KAT2B, TPX2, H1-0, DPF2, UHRF1, HSPA1A, H3-5, ESCO2, BCL7C, CENPX, H4C3, KNSTRN, ANAPC2, PHF13, SMCHD1, BLM, PSMC3IP, ZWILCH, WRN, BAG6, NSMCE4A, EML4, SIRT6, ACTR5,
PNKP, ZBTB48, DIS3L2, PIF1, H3C2, INO80C, AKAP8L, PRKDC, UBE2C, SENP6, USP44, SLX4, HSP90AB1, C1orf146, HSP90AA1, RAD52, GEM, TAL1, RUVBL2, CEP192, KANSL1, SLF1, NCAPD3, CCNB1, CENPK,
ARID1A, CHFR, SMARCC1, GTF2B, SYCE1L, DDX11L8, PTGES3, INO80B, NABP2, MACROH2A1, MAD2L1BP, CHMP5, DYNC1LI1, PHB2, H3C12, EXO1, TOPBP1, ZNF365, H1-8, H1-10, RECQL4, NHEJ1, C14orf39, CDK11B, SMC1B,
KIF15, NAT9, SPICE1, XPA, SMARCD1, NVL, CLASP2, SMC2, C11orf98, SHLD2, HUS1B, CENPP, TERB1, MUS81, CCNB1IP1, KAT6A, H4C16, ANKRD31, ABRAXAS1, CBX5, EML3, H3Y2, NPPC, LMNA, PRKCQ,
CIP2A, TERF2, TTK, CHMP6, CCT2, FBXO4, KANSL3, INO80E, RHOA, BANF2, CHMP1A, ZCWPW1, TOP1

Gene list: GOBP_CHROMOSOME_ORGANIZATION
chromosome organization
Exact source: GO:0051276
